Disease: pervasive developmental disorder
Species: Xenopus laevis
Database: Alliance of Genome Resources disease annotations
Description: A developmental disorder of mental health that refers to a group of five disorders characterized by impairments in socialization and communication, as well as restricted interests and repetitive behaviors.
Identifier: DOID:0060040
Synonyms: pervasive child development disorders; pervasive development disorder; pervasive development disorders
Parent terms: is a developmental disorder of mental health; is a Neurodevelopmental Disorders
Child terms with annotated genes: autism spectrum disorder (153); congenital variant of Rett syndrome (2); Rett syndrome (8)
Evidence codes: IEA electronic annotation

Associated genes (4):
- drd4.L (dopamine receptor D4 L homeolog): marker via orthology, IEA based on DRD4 (Hsa)
- drd4.S (dopamine receptor D4 S homeolog): marker via orthology, IEA based on DRD4 (Hsa)
- drd5.L (dopamine receptor D5 L homeolog): marker via orthology, IEA based on DRD5 (Hsa)
- drd5.S (dopamine receptor D5 S homeolog): marker via orthology, IEA based on DRD5 (Hsa)

Further genes annotated to more specific terms (159):
adipoq.L, adipoq.S, adsl.L, adsl.S, ahi1.L, aldh1l1.L, avpr1b.S, baiap2.L, baiap2.S, bckdk.L, bckdk.S, bcl11a.L, bcl11a.S, bdnf.L, bdnf.S, cacna1c.L, cacna1c.S, cadm2.L, cadm2.S, caprin1.L, caprin1.S, cdkl5.L, cdkl5.S, cntnap2.L, cntnap2.S,
comt.2.S, comt.L, comt.S, cyfip1.L, cyfip1.S, dab1.L, dab1.S, dyrk1a.2.L, dyrk1a.L, dyrk1a.S, eif4b.L, eif4b.S, eif4e.L, en2.L, en2.S, foxg1.L, foxg1.S, foxp1.L, foxp1.S, foxp2.L, foxp2.S, gabra2.L, gabra2.S, gabra5.L, gabra5.S,
gabrb1.L, gabrb1.S, gabrb2.L, gabrb2.S, glo1.L, glo1.S, grm8l.S, grn.L, gstm1.S, hoxa1.L, hoxa1.S, hras.L, hspd1.L, hspd1.S, ihh.L, ihh.S, il6.L, il6.S, itga4.L, itga4.S, jarid2.L, jarid2.S, kcnd3.L, kcnd3.S, kcnq3.L,
kcnq3.S, kdm2a.L, kdm2a.S, kdm4c.L, kdm4c.S, kmt2e.L, kmt2e.S, lamb1.L, lamb1.S, maoa.L, maoa.S, mbd5.L, mbd5.S, mbd6.L, mbd6.S, mecp2.L, mecp2.S, met.L, met.S, mmp9.2.L, mmp9.2.S, mmp9.S, mtr.L, nf1.L, nf1.S,
nlgn1.L, nlgn1.S, nlgn3.L, nlgn3.S, nlgn4x.L, nlgn4x.S, nova2.L, nova2.S, nrxn1.L, nrxn1.S, ntrk2.L, ntrk2.S, oprm1.L, oprm1.S, pecam1.L, pecam1.S, pik3cg.L, pik3cg.S, ptchd1.L, ptchd1.S, pten.L, pten.S, rapgef4.L, rapgef4.S, reln.L,
rpl10.L, rpl10.S, rpp25.L, rpp25.S, setdb1.L, setdb1.S, shank2.L, shank2.S, shh.L, shh.S, slc25a12.L, slc6a3.S, slc6a4.L, slc6a4.S, slc6a4l.L, slc6a4l.S, slc9a9.L, srsf11.L, srsf11.S, tanc2.L, tanc2.S, tmlhe.L, tmlhe.S, tnf.L, tnf.S,
tph2.L, tph2.S, usp30.L, vamp2.L, vamp2.S, vdr.L, vdr.S, vldlr.L, vldlr.S
